# D-glucose transmembrane transporter activity

Organism: Gallus gallus
Source: Gene Ontology annotations
Aspect: molecular function
Evidence codes: IBA biological aspect of ancestor; IEA electronic annotation; ISS sequence or structural similarity; TAS traceable author statement

Enables the transfer of the D-enantiomer of the hexose monosaccharide glucose from one side of a membrane to the other.

Genes annotated directly (5):
- FDFT1 (farnesyl-diphosphate farnesyltransferase 1): enables, IEA
- SLC2A1 (solute carrier family 2 member 1): enables, TAS; IEA; IBA; ISS
- SLC2A14 (solute carrier family 2 member 14): enables, TAS; IEA; IBA; ISS
- SLC2A2 (solute carrier family 2 member 2): enables, TAS; IEA; IBA; ISS
- SLC5A1 (solute carrier family 5 member 1): enables, IEA

Genes annotated directly: enables, IBA; IEA (5):
- A0A8V0ZCX9
- SLC2A11 (solute carrier family 2 member 11)
- SLC2A11L5 (solute carrier family 2 member 11-like 5)
- SLC2A9 (solute carrier family 2 member 9)
- SLC2A9L (solute carrier family 2, facilitated glucose transporter member 9-like)

Genes annotated directly: enables, IBA (8):
A0A8V0X5D3, SLC2A5, SLC2A8, LOC769554, SLC2A12, SLC2A11L1, SLC2A11L4, LOC101751878

Further genes annotated to more specific terms (4):
- SLC5A3 (solute carrier family 5 member 3)
- SLC45A1 (solute carrier family 45, member 1)
- SLC45A2 (solute carrier family 45 member 2)
- LOC112530906 (sodium/glucose cotransporter 2-like)

Identifier: GO:0055056
Parent terms: is a hexose transmembrane transporter activity
Child terms with annotated genes: D-glucose:proton symporter activity (2); D-glucose:sodium symporter activity (3)
